# hypopharynx inclusive primordium

Organism: Drosophila melanogaster
Source: Alliance of Genome Resources curated wild-type expression

A(n) primordium that develops into some hypopharynx proper primordium and some posterior pharyngeal sense organ primordium. It develops from some hypopharynx anlage.

Genes expressed here (17):
- Gbs-70E (Glycogen binding subunit 70E): (embryonic stage 10, RNA in situ); (embryonic stage 9, RNA in situ)
- Awh (Arrowhead): (embryonic stage 9, RNA in situ); (embryonic stage 10, RNA in situ)
- croc (crocodile): (embryonic stage 9, RNA in situ); (embryonic stage 10, RNA in situ)
- gsb (gooseberry): (embryonic stage 10, RNA in situ); (embryonic stage 9, RNA in situ)
- lab (labial): (embryonic stage 9, RNA in situ); (embryonic stage 10, RNA in situ)
- Lim1 (LIM homeobox 1): (embryonic stage 10, RNA in situ); (embryonic stage 9, RNA in situ)
- Lac (Lachesin): (embryonic stage 10, RNA in situ); (embryonic stage 9, RNA in situ)
- CG4194 (uncharacterized protein): (embryonic stage 10, RNA in situ); (embryonic stage 9, RNA in situ)
- hry (hairy): (embryonic stage 10, RNA in situ); (embryonic stage 9, RNA in situ)
- trn (tartan): (embryonic stage 9, RNA in situ); (embryonic stage 10, RNA in situ)
- geko (geko): (embryonic stage 10, RNA in situ); (embryonic stage 9, RNA in situ)
- scro (scarecrow): (embryonic stage 9, RNA in situ); (embryonic stage 10, RNA in situ)
- mid (midline): (embryonic stage 9, RNA in situ); (embryonic stage 10, RNA in situ)
- oc (ocelliless): (embryonic stage 9, RNA in situ); (embryonic stage 10, RNA in situ)
- pxb (pxb): (embryonic stage 10, RNA in situ); (embryonic stage 9, RNA in situ)
- Shrm (Shroom): (embryonic stage 10, RNA in situ); (embryonic stage 9, RNA in situ)
- kn (knot): (embryonic stage 9, RNA in situ); (embryonic stage 10, RNA in situ)

Identifier: FBbt:00005503
Parent terms: is a developing embryonic structure; is a primordium; is a anterior ectoderm derivative; part of early extended germ band embryo
